GDP-mannose 4,6-dehydratase activity
Homo sapiens, Gene Ontology annotations

Catalysis of the reaction: GDP-alpha-D-mannose = GDP-4-dehydro-6-deoxy-alpha-D-mannose + H2O.

Identifier: GO:0008446
Parent terms: is a hydro-lyase activity
Aspect: molecular function
Evidence codes: IBA biological aspect of ancestor; IDA direct assay; IEA electronic annotation; IGI genetic interaction; TAS traceable author statement

Genes annotated directly (1):
- GMDS (GDP-mannose 4,6-dehydratase): enables, IDA PMID:9525924; IGI with UniProtKB:Q8K3X3 PMID:9603974; TAS; IEA; 1 more
